FUMARPROTOCETRARIC ACID
Homo sapiens, Probes & Drugs

Targets (16):
- ALOX15 (arachidonate 15-lipoxygenase): biochemical pActivity 4.6
- CYP3A4 (cytochrome P450 family 3 subfamily A member 4): biochemical pActivity 4.4
- CDK2 (cyclin dependent kinase 2): biochemical pActivity 4.93
- USP2 (ubiquitin specific peptidase 2): biochemical pActivity 4.6
- MEN1 (menin 1): biochemical pActivity 4.55
- ALDH1A1 (aldehyde dehydrogenase 1 family member A1): biochemical pActivity 5.35
- HPGD (15-hydroxyprostaglandin dehydrogenase): biochemical pActivity 5.85
- KDM4E (lysine demethylase 4E): biochemical pActivity 4.55
- APEX1 (apurinic/apyrimidinic endodeoxyribonuclease 1): biochemical pActivity 4.95
- MAPT (microtubule associated protein tau): biochemical pActivity 5.25
- RECQL (RecQ like helicase): biochemical pActivity 5.4
- TDP1 (tyrosyl-DNA phosphodiesterase 1): biochemical pActivity 4.4
- FBXO3 (F-box protein 3): biochemical pActivity 4.7
- THRB (thyroid hormone receptor beta): biochemical pActivity 4.82
- ALOX12 (arachidonate 12-lipoxygenase, 12S type): biochemical pActivity 4.8
- KMT2A (lysine methyltransferase 2A): biochemical pActivity 4.55
